Oleic acid
Homo sapiens, miEAA, SM2miR mature

microRNAs (2):
- hsa-let-7f-5p
- hsa-miR-181a-5p
